# autoinflammation, antibody deficiency, and immune dysregulation syndrome

Organism: Xenopus tropicalis
Source: Alliance of Genome Resources disease annotations
Evidence codes: IEA electronic annotation

An autoimmune disease characterized by recurrent blistering skin lesions with a dense inflammatory infiltrate and variable involvement of other tissues, including joints, the eye, and the gastrointestinal tract that has material basis in heterozygous mutation in the PLCG2 gene on chromosome 16q23.

Associated genes (1):
- plcg2 (phospholipase C gamma 2): implicated via orthology, IEA based on PLCG2 (Hsa)

Identifier: DOID:0070615
Synonyms: APLAID; autoinflammation and PLCG2-associated antibody deficiency and immune dysregulation; AUTOINFLAMMATION, ANTIBODY DEFICIENCY, AND IMMUNE DYSREGULATION; autoinflammation, antibody deficiency, and immune dysregulation, PLCG2-associated; AUTOINFLAMMATION-PLCG2-ASSOCIATED ANTIBODY DEFICIENCY-IMMUNE DYSREGULATION
Parent terms: is a autosomal dominant disease; is a primary immunodeficiency disease; is a Hereditary Autoinflammatory Diseases
